Organism: Rattus norvegicus
Source: miRDB v6.0
Method: targets predicted by MirTarget, scored from 50 to 100; a score above 80 is most likely real

Predicted targets, score 80 to 90 (84):
Ube2a Golt1b Cdk8 Cct6a Otor Rnf111 Tshz3 Hells Cep290 Ccdc126 Pbx3 Riok2 Pak1ip1 Arl6ip6 Zeb1 Cttnbp2 Pds5b Flrt3 Glcci1 Hdac2 Stard8 Appbp2 Kif2a Fat4 Mrps15
Usp46 Mcf2l Kitlg Nup37 Megf9 Ptprj Pafah1b1 Prickle1 Spats2 Wsb1 Aste1 Son Ptpn12 Mrs2 Atp1b1 Rbm41 Suclg2 Pdcl Dpm1 Rap1a Afap1 Rnaseh1 Wdfy3 Slc30a4 Spcs1
Edem1 Phf3 Tnpo1 Cask Rab1a Rpl39l1 Impact Ube2d2 Tjp1 Tnrc18 Tfap4 Adamtsl3 Ppp2r5e Wee1 Trappc8 Pthlh Cggbp1 Tec Acbd3 Abtb2 Tbx1 Elfn1 Slc16a12 Vps4b Rexo1
Ctbs Bbc3 Irs1 Sall1 Slc23a2 Dipk2a Dgki Morc3 Slc24a5

Predicted targets, score 90 to 100 (80):
- Afdn (afadin, adherens junction formation factor)
- Ahcy (adenosylhomocysteinase)
- Atp5mc2 (ATP synthase membrane subunit c locus 2)
- Atxn1 (ataxin 1)
- Brpf1 (bromodomain and PHD finger containing, 1)
- Ccng2 (cyclin G2)
- Cdyl (chromodomain Y-like)
- Efr3a (EFR3 homolog A)
- Ehmt1 (euchromatic histone lysine methyltransferase 1)
- Eif4g2 (eukaryotic translation initiation factor 4, gamma 2)
- Emp1 (epithelial membrane protein 1)
- Erg (ETS transcription factor ERG)
- Ets1 (ETS proto-oncogene 1, transcription factor)
- Fbxl3 (F-box and leucine-rich repeat protein 3)
- Gclc (glutamate-cysteine ligase, catalytic subunit)
- Gdf10 (growth differentiation factor 10)
- Gng10 (G protein subunit gamma 10)
- Grid2 (glutamate ionotropic receptor delta type subunit 2)
- Herpud1 (homocysteine inducible ER protein with ubiquitin like domain 1)
- Hnrnpf (heterogeneous nuclear ribonucleoprotein F)
- Htra3 (HtrA serine peptidase 3)
- Insyn2a (inhibitory synaptic factor 2A)
- Kat6a (lysine acetyltransferase 6A)
- Kcnh8 (potassium voltage-gated channel subfamily H member 8)
- Kctd10 (potassium channel tetramerization domain containing 10)
- Kdm3a (lysine demethylase 3A)
- Limch1 (LIM and calponin homology domains 1)
- Map3k4 (mitogen activated protein kinase kinase kinase 4)
- Mapk6 (mitogen-activated protein kinase 6)
- Med14 (mediator complex subunit 14)
- Med4 (mediator complex subunit 4)
- Mef2a (myocyte enhancer factor 2a)
- Mob4 (MOB family member 4, phocein)
- Msx1 (msh homeobox 1)
- Mybl1 (MYB proto-oncogene like 1)
- Mycn (MYCN proto-oncogene, bHLH transcription factor)
- Nacc2 (NACC family member 2)
- Nfe2l2 (NFE2 like bZIP transcription factor 2)
- Nr1d2 (nuclear receptor subfamily 1, group D, member 2)
- Olfml2a (olfactomedin-like 2A)
- Pank1 (pantothenate kinase 1)
- Pcdh18 (protocadherin 18)
- Phtf2 (putative homeodomain transcription factor 2)
- Pik3c2a (phosphatidylinositol-4-phosphate 3-kinase, catalytic subunit type 2 alpha)
- Pla2g4a (phospholipase A2 group 4A)
- Pnrc1 (proline-rich nuclear receptor coactivator 1)
- Ppfia1 (PPFI scaffold protein A1)
- Ppp3r1 (protein phosphatase 3, regulatory subunit B, alpha)
- Ptpn4 (protein tyrosine phosphatase, non-receptor type 4)
- Rarb (retinoic acid receptor, beta)
- Rin2 (Ras and Rab interactor 2)
- Ro60 (Ro60, Y RNA binding protein)
- Robo2 (roundabout guidance receptor 2)
- Sacm1l (SAC1 like phosphatidylinositide phosphatase)
- Scfd1 (sec1 family domain containing 1)
- Scn1a (sodium voltage-gated channel alpha subunit 1)
- Sec24a (SEC24 homolog A, COPII component)
- Shank2 (SH3 and multiple ankyrin repeat domains 2)
- Sinhcaf (SIN3-HDAC complex associated factor)
- Slc12a2 (solute carrier family 12 member 2)
- Slc26a7 (solute carrier family 26 member 7)
- Smad4 (SMAD family member 4)
- Smarca4 (SWI/SNF related BAF chromatin remodeling complex subunit ATPase 4)
- Sorcs3 (sortilin-related VPS10 domain containing receptor 3)
- Ss18 (SS18 subunit of BAF chromatin remodeling complex)
- Ssb (small RNA binding exonuclease protection factor La)
- Stc1 (stanniocalcin 1)
- Sucla2 (succinate-CoA ligase ADP-forming subunit beta)
- Tek (TEK receptor tyrosine kinase)
- Tmem184c (transmembrane protein 184C)
- Tspan12 (tetraspanin 12)
- Uba2 (ubiquitin-like modifier activating enzyme 2)
- Ube2d1 (ubiquitin-conjugating enzyme E2D 1)
- Ube2g1 (ubiquitin-conjugating enzyme E2G 1)
- Uchl3 (ubiquitin C-terminal hydrolase L3)
- Usp42 (ubiquitin specific peptidase 42)
- Vkorc1l1 (vitamin K epoxide reductase complex subunit 1L1)
- Vldlr (very low density lipoprotein receptor)
- Zdhhc21 (zDHHC palmitoyltransferase 21)
- Zfp36l2 (zinc finger protein 36, C3H type-like 2)

Transcript models since retired from RefSeq, score 80 or more (3):
NM_001106635, NM_001108994, NM_053738

microRNA: rno-miR-144-3p
